# fundus dystrophy

Organism: Homo sapiens
Source: Alliance of Genome Resources disease annotations
Evidence codes: IAGP association of genotype and phenotype; IEA electronic annotation

A group of disorders involving predominantly the posterior portion of the ocular fundus, due to degeneration in the sensory layer of the RETINA; RETINAL PIGMENT EPITHELIUM; BRUCH MEMBRANE; CHOROID; or a combination of these tissues.

Associated genes (22):
- CARD9 (caspase recruitment domain family member 9): marker via orthology, IEA based on Card9 (Rno)
- BARD1 (BRCA1 associated RING domain 1): marker via orthology, IEA based on Bard1 (Rno)
- FCGR1BP (Fc gamma receptor Ib, pseudogene): marker via orthology, IEA based on Fcgr1a (Rno)
- PRPS1 (phosphoribosyl pyrophosphate synthetase 1): implicated via orthology, IEA based on PRS4 (Sce)
- ACVR1C (activin A receptor type 1C): marker via orthology, IEA based on Acvr1c (Rno)
- PHLDA1 (pleckstrin homology like domain family A member 1): marker via orthology, IEA based on Phlda1 (Rno)
- KCNH8 (potassium voltage-gated channel subfamily H member 8): marker via orthology, IEA based on Kcnh8 (Rno)
- PRPS1L1 (phosphoribosyl pyrophosphate synthetase 1 like 1): implicated via orthology, IEA based on PRS4 (Sce)
- CDKN1A (cyclin dependent kinase inhibitor 1A): marker via orthology, IEA based on Cdkn1a (Rno)
- INHBA (inhibin subunit beta A): marker via orthology, IEA based on Inhba (Rno)
- TBX5 (T-box transcription factor 5): marker via orthology, IEA based on Tbx5 (Rno)
- VDR (vitamin D receptor): marker via orthology, IEA based on Vdr (Rno)
- PTPRC (protein tyrosine phosphatase receptor type C): marker via orthology, IEA based on Ptprc (Rno)
- PF4V1 (platelet factor 4 variant 1): marker via orthology, IEA based on Pf4 (Rno)
- LCK (LCK proto-oncogene, Src family tyrosine kinase): marker via orthology, IEA based on Lck (Rno)
- FCGR1A (Fc gamma receptor Ia): marker via orthology, IEA based on Fcgr1a (Rno)
- SH3RF1 (SH3 domain containing ring finger 1): marker via orthology, IEA based on Sh3rf1 (Rno)
- ASNS (asparagine synthetase (glutamine-hydrolyzing)): marker via orthology, IEA based on Asns (Rno)
- PRPS2 (phosphoribosyl pyrophosphate synthetase 2): implicated via orthology, IEA based on PRS4 (Sce)
- CRH (corticotropin releasing hormone): marker via orthology, IEA based on Crh (Rno)
- ABCA4 (ATP binding cassette subfamily A member 4): implicated, IAGP PMID:16546111
- PF4 (platelet factor 4): marker via orthology, IEA based on Pf4 (Rno)

Associated genes: implicated, IAGP (10):
PPP2R3C MIR204 TUB ITM2B RDH11 STX3 RCBTB1 CFAP410 ALPK1 RBP4

Shown not to apply (1):
PRPH2

Further genes annotated to more specific terms (189):
KIZ, DACT2, PCDH15, OFD1, FSD1L, HKDC1, CLN3, CNTF, NEK2, CDHR1, MAPKAPK3, CEP250, ROM1, VEGFA, PDE6G, TOPORS, UNC119, PDE6B, MYO7A, AGTPBP1, MT1B, KLHL7, ADAM9, PRPF8, CNNM4,
DRAM2, PRPF31, SPATA7, PROM1, TRNT1, CTNNA1, IQCB1, CA4, CACNA2D4, CERKL, BBS2, PCYT1A, IMPG1, VWA8, PRPH2, BEST1, SLC6A6, RP1L1, AIFM1, PRPF4, WHRN, CFAP418, RDH5, MED12, KL,
RPGR, CLRN1, TTLL5, ALMS1, USH1C, KIAA1549, REEP6, HGF, FLVCR1, RNU6-1, MAK, RBP3, IDH3B, SEMA4A, PITPNM3, AHR, SAXO6, HARS2, HARS1, MT1L, RNU4-2, PNPLA6, PNPLA7, GUCA1B, RAB28,
GNAT2, RP1, MT1F, NR2E3, MT-ATP6, RP2, SLC4A7, FSCN2, CRB2, MT1A, SNRNP200, AGBL5, ARL3, CACNA1F, ZNF513, USH2A, ADGRV1, CFAP20, IFT140, NGF, POC5, TMEM216, OPN4, SLC7A14, ABHD12,
ESPN, PTEN, POC1B, EPG5, ARHGEF18, ARSG, MFSD8, RNU6-9, KIF3B, SERPINF1, TIMP3, PIGT, EXOSC2, IMPDH1, FAM161A, PRCD, RP9, LRAT, CNGB1, HGSNAT, RHO, IFT172, ZNF408, PCARE, CDH23,
TTC8, MT1X, PDE6A, FGFR2, TULP1, PDE6C, RLBP1, EDN1, IDH3A, BCAN, RNU6-2, CCDC66, RIMS2, SAG, MERTK, CNGA1, FDXR, IMPG2, NRL, ARL6, TFAM, CRX, DHX38, POMGNT1, USH1G,
TLCD3B, RPE65, GUCY2D, IFT43, SOD1, CRB1, TMEM67, TBC1D32, HK1, CWC27, IFT27, ARL2BP, RGR, PDZD7, WDR19, RPGRIP1, IDH3G, CRYBA1, PRPF6, CAT, PRPF3, CLCC1, CC2D2A, RNU6-8, HTRA1,
MT1H, CIB2, MFRP, MT2A, GRIN2B, RPGRIP1L, NPHP4, GUCA1A, AIPL1, MT1E, RAX2, DHDDS, KLC4, EYS

Identifier: DOID:8501
Synonyms: retinal dystrophies; Retinal Dystrophy
Parent terms: is a eye disease; is a retinal degeneration
Child terms with annotated genes: cone-rod dystrophy (27); Bothnia retinal dystrophy (1); Boucher-Neuhauser syndrome (2); retinitis pigmentosa (174); fundus albipunctatus (5); dystrophies primarily involving the retinal pigment epithelium (5); hereditary retinal dystrophy (2); Retinal Dystrophy, Early Onset Severe (1)
